# cccp CTD 00005589

Organism: Homo sapiens
Source: Enrichr library DSigDB
Set type: genes related to a drug: targets, kinase assay hits, perturbation signatures and literature links
Resource: http://tanlab.ucdenver.edu/DSigDB/DSigDBv1.0/

Genes (13):
- AR (androgen receptor)
- CIRBP (cold inducible RNA binding protein)
- CYP19A1 (cytochrome P450 family 19 subfamily A member 1)
- CYP3A4 (cytochrome P450 family 3 subfamily A member 4)
- ESR1 (estrogen receptor 1)
- HSPB1 (heat shock protein family B (small) member 1)
- LEP (leptin)
- MAPT (microtubule associated protein tau)
- NR1H4 (nuclear receptor subfamily 1 group H member 4)
- PPARD (peroxisome proliferator activated receptor delta)
- PRKN (parkin RBR E3 ubiquitin protein ligase)
- RBM3 (RNA binding motif protein 3)
- TSHR (thyroid stimulating hormone receptor)
